microRNA set: Heart Septal Defects Ventricular
Species: Mus musculus
Database: miEAA, miRWalk Diseases mature

microRNAs (1):
- mmu-miR-130a-3p
